alpha-1,3-mannosyltransferase activity
Canis lupus familiaris, Gene Ontology annotations

Catalysis of the transfer of a mannose residue to an oligosaccharide, forming an alpha-(1->3) linkage.

Identifier: GO:0000033
Parent terms: is a mannosyltransferase activity
Child terms with annotated genes: GDP-Man:Man(1)GlcNAc(2)-PP-Dol alpha-1,3-mannosyltransferase activity (1); dol-P-Man:Man(5)GlcNAc(2)-PP-Dol alpha-1,3-mannosyltransferase activity (1)
Aspect: molecular function
Evidence codes: IBA biological aspect of ancestor; IEA electronic annotation

Genes annotated directly (1):
- ALG2 (ALG2 alpha-1,3/1,6-mannosyltransferase): enables, IBA; IEA

Further genes annotated to more specific terms (1):
ALG3
